Organism: Homo sapiens
Source: Probes & Drugs

Targets (10):
- ACVR2B (activin A receptor type 2B): inhibitor; biochemical pActivity 5.78
- BLK (BLK proto-oncogene, Src family tyrosine kinase): inhibitor
- DCTPP1 (dCTP pyrophosphatase 1): inhibitor; biochemical pActivity 5.77
- EGFR (epidermal growth factor receptor): inhibitor; biochemical pActivity 7.07
- EPHA5 (EPH receptor A5): inhibitor; biochemical pActivity 5.77
- EPHA6 (EPH receptor A6): inhibitor
- EPHB4 (EPH receptor B4): inhibitor; biochemical pActivity 6.38
- ERBB2 (erb-b2 receptor tyrosine kinase 2): inhibitor
- PRKD1 (protein kinase D1): inhibitor; biochemical pActivity 5.91
- RET (ret proto-oncogene): inhibitor; biochemical pActivity 6.27

Compound: BI00113608
